# SOX6

Organism: Homo sapiens
Source: miEAA, miRTarBase mature

microRNAs (34):
hsa-miR-1-3p, hsa-miR-1269a, hsa-miR-1273h-5p, hsa-miR-129-5p, hsa-miR-132-3p, hsa-miR-155-5p, hsa-miR-16-5p, hsa-miR-19a-3p, hsa-miR-19b-3p, hsa-miR-202-3p, hsa-miR-208a-3p, hsa-miR-30b-3p, hsa-miR-30c-1-3p, hsa-miR-30c-2-3p, hsa-miR-3122, hsa-miR-3148, hsa-miR-3689a-3p, hsa-miR-3689b-3p, hsa-miR-3689c, hsa-miR-3913-5p, hsa-miR-450a-1-3p, hsa-miR-4668-5p, hsa-miR-499a-5p, hsa-miR-548n, hsa-miR-562,
hsa-miR-651-3p, hsa-miR-6513-5p, hsa-miR-6731-5p, hsa-miR-6779-5p, hsa-miR-6780a-5p, hsa-miR-6788-5p, hsa-miR-6878-5p, hsa-miR-8085, hsa-miR-887-5p
